Phenotype: abnormal skin adnexa physiology
Species: Mus musculus
Database: Mouse Genome Informatics, Mammalian Phenotype annotations of single-gene genotypes
Description: any functional anomaly of the tissue or structures associated with or embedded in the skin such as hair and hair follicles, sweat glands, sebaceous glands and claws or nails
Identifier: MP:0010680
Synonyms: abnormal skin accessory structure physiology; abnormal skin appendage physiology
Parent terms: is a integument phenotype
Child terms with annotated genes: abnormal hair cycle (62); abnormal mammary gland physiology (83); abnormal sebaceous gland physiology (18); panniculitis (1); abnormal hair follicle physiology (9); abnormal sweat gland physiology (2); subcutaneous hemorrhage (10)

Genes whose perturbation gives this phenotype (2):
- Rassf9 (Ras association (RalGDS/AF-6) domain family (N-terminal) member 9): Rassf9<Tg(PDLIM7*)2Cml>/Rassf9<Tg(PDLIM7*)2Cml> PMID:21445300
- Hr (Hr, lysine demethylase and nuclear receptor corepressor): Hr<m4Btlr>/Hr<m4Btlr>

Further genes annotated to more specific terms (168):
Acer1, Afap1, Agap2, Areg, Arhgap31, Atp7b, Awat1, Awat2, B4galt1, ba, Barx2, Bdnf, Bhlha15, Bmal1, Brca1, Bsx, Btn1a1, carc, Cav1, Ccnd1, Ccne1, Cebpb, Cebpd, Cers4, Chuk,
Cidea, Clock, Csf1, Csn1s1, Csn3, Ctnnb1, Ctsd, Ctsl, Cuzd1, Ddr1, Dgat1, Dsg3, Dsg4, Eda, Edar, Egfr, Elf5, Elovl3, Erbb3, Esr2, F13a1, F2, Fa2h, Far2, Farp2,
Fga, Fgf10, Fgf5, Foxa1, Foxb1, Fras1, Frl, G0s2, Gal, Gata3, Gfra1, Gfra2, Ghrhr, Gja1, Gk5, Gpat4, Gsdma3, Gt(ROSA)26Sor, Gusb, Hoxc13, Hoxc6, Hsd3b6, Id2, Igfbp7, Inhbb,
Itga2b, Itpr2, Itpr3, jb, jd, Kalrn, Krt10, Krt17, Krt76, Ksr1, Lao1, Lepr, Lif, Lmna, Lpo, Lrig1, Lyst, Lztr1, Maged1, Mc5r, Med1, Mfge8, Mir193b, Mir31, Mirc19,
Mpzl3, Mrtfa, Msx2, Mta2, Myo5a, Mysm1, Neat1, Neurl1a, Nf1, Nme1, Nom1, Nos2, Nsun2, Ntf5, Oas2, olt, Oxt, Oxtr, Pfkl, Pgr, Pkp3, Plg, Plgrkt, Plin2, Plxnd1,
Prlr, Ptprf, Pxmp2, Pygo2, Rb1, Rgn, Robo1, Rxfp1, Scd1, seb, Sgk3, sgl, Sha, Sirt1, Skil, Slc30a2, Slc30a4, Slc6a3, Sod1, Sprn, Stat5a, Stat5b, Stat6, Tbk1, thf,
Thrsp, Timp3, Tmem79, Tnfrsf11a, Tnfsf11, Trp53, Trpc4ap, Trpv1, Vdr, Vgf, Vkorc1, Xdh, Xiap, Zdhhc13, Zdhhc21, Zfp157, Zfp36l2, Zmpste24
